LYPLA1 (Homo sapiens): relations recorded in curated interaction databases

LYPLA1 interacts with ABHD11 (BioGRID) [PMID 31536960]; ACADSB (BioGRID) [PMID 31536960]; ACTR2 (HPRD) [PMID 15247266]; ACTR3 (HPRD) [PMID 15247266]; AIFM1 (BioGRID) [PMID 33961781]; AK3 (BioGRID) [PMID 31536960]; AK4 (BioGRID) [PMID 31536960]; ANXA2 (HPRD) [PMID 1531641]; AP1M1 (HPRD) [PMID 15182197]; AP2M1 (HPRD) [PMID 15182197]; APRT (BioGRID) [PMID 26344197]; AQP3 (BioGRID) [PMID 33961781]; ARFIP1 (BioGRID) [PMID 26344197]; ARHGEF16 (BioGRID) [PMID 33961781]; ARPC2 (HPRD) [PMID 14676205]; ASNS (BioGRID) [PMID 26344197]; BEX4 (BioGRID) [PMID 33961781]; C15orf48 (BioGRID) [PMID 31536960]; CAMK2A (BioGRID) [PMID 33961781]; CAPZA2 (BioGRID) [PMID 33961781]; CCNF (BioGRID) [PMID 36114006]; CCR1 (BioGRID) [PMID 33961781]; CDA (BioGRID) [PMID 26344197]; CDC42 (BioGRID) [PMID 31536960]; CNPY3 (BioGRID) [PMID 36966971].
LYPLA1 interacts with COA4 (BioGRID) [PMID 31536960]; COX17 (BioGRID) [PMID 31536960]; CTSO (IntAct/BioGRID) [PMID 26186194, 28514442, 33961781]; DPYSL2 (BioGRID) [PMID 26344197]; ELAVL1 (BioGRID) [PMID 19322201]; FCF1 (IntAct/BioGRID) [PMID 28514442]; FN1 (BioGRID) [PMID 19738201]; GOLGA2 (IntAct/BioGRID) [PMID 25416956, 32296183]; GSX1 (BioGRID) [PMID 33961781]; GTF2E2 (IntAct/BioGRID) [PMID 28514442]; GUCA1B (BioGRID) [PMID 33961781]; HCCS (BioGRID) [PMID 31536960]; HOXD11 (BioGRID) [PMID 33961781]; HSCB (IntAct/BioGRID) [PMID 28380382]; IKBKE (IntAct) [PMID 17353931]; ITGA4 (BioGRID) [PMID 22623428]; LAMTOR2 (BioGRID) [PMID 31536960]; LIN37 (BioGRID) [PMID 33961781]; MRPS2 (BioGRID) [PMID 33961781]; MSRA (BioGRID) [PMID 35831314]; MSRB2 (BioGRID) [PMID 31536960]; MTHFD2 (BioGRID) [PMID 31536960]; MTRF1 (BioGRID) [PMID 33961781]; OR2A4 (BioGRID) [PMID 33961781]; OXCT1 (BioGRID) [PMID 26344197].
LYPLA1 interacts with PARK7 (BioGRID) [PMID 26344197]; PCCB (BioGRID) [PMID 26344197]; PICALM (HPRD) [PMID 15182197]; PRDX6 (BioGRID) [PMID 26344197]; PTRHD1 (BioGRID) [PMID 31536960]; SFMBT2 (IntAct/BioGRID) [PMID 32296183]; SH3BGRL (BioGRID) [PMID 31536960]; SH3BGRL3 (BioGRID) [PMID 31536960]; SLC2A4 (HPRD) [PMID 15182197]; SUMF2 (BioGRID) [PMID 31536960]; TEAD4 (IntAct/BioGRID) [PMID 26186194, 28514442]; TRIAP1 (BioGRID) [PMID 31536960]; TRIM11 (IntAct/BioGRID) [PMID 28514442, 33961781]; TRIM25 (IntAct/BioGRID) [PMID 20064372, 29117863]; TRIM28 (BioGRID) [PMID 29955894]; TRIM67 (BioGRID) [PMID 36215168]; TTC38 (BioGRID) [PMID 26344197]; TXN2 (BioGRID) [PMID 31536960]; TXNDC12 (BioGRID) [PMID 31536960]; USP47 (IntAct/BioGRID) [PMID 28514442]; VCAM1 (IntAct/BioGRID) [PMID 19738201, 22623428]; VHL (IntAct) [PMID 17353931]; ZRANB1 (BioGRID) [PMID 35944360].